Organism: Rattus norvegicus
Source: Rat Genome Database disease ontology annotations
Evidence codes: ISO sequence orthology

Genes annotated directly (2):
- Nf2 (NF2, moesin-ezrin-radixin like (MERLIN) tumor suppressor): ISO from ClinVar
- Pten (phosphatase and tensin homolog): ISO from ClinVar PMID:12085208

Disease: Somatic Meningioma
Identifier: DOID:9007209
Synonyms: Meningioma, NF2-related, somatic
Parent terms: is a familial meningioma
